NuaK1/NUAK1
Homo sapiens, PTMsigDB

Category: kinase substrate sites curated by PhosphoSitePlus

Substrates and sites (6):
- CASP6 (caspase 6): S257
- CDKN1A (cyclin dependent kinase inhibitor 1A): S146
- LATS1 (large tumor suppressor kinase 1): S464
- MAPT (microtubule associated protein tau): S262; S356
- PPP1R12A (protein phosphatase 1 regulatory subunit 12A): S472; S910; S445
- TP53 (tumor protein p53): S392; S15
